Organism: Mus musculus
Source: Enrichr library Allen Brain Atlas
Set type: genes expressed above or below the brain average in a brain structure
Resource: http://www.brain-map.org/

Up-regulated or higher (301):
Adcy10, Adra2b, Agxt2, Aldh1l1, Aldh5a1, Anapc16, Angel2, Api5, Apold1, Arid1b, Arsj, Atl2, Atxn7l2, Avpr1a, Bbs10, Bcl10, Bcl11b, Bpifb6, Bptf, Btn2a2, C11ORF95, C14ORF39, C15ORF27, C19ORF18, C1ORF174,
C2ORF43, C4ORF47, Carmil1, Ccar1, CCDC169-SOHLH2, Ccdc28b, Ccdc47, Ccnl1, Ccr2, Cd2, Cdc23, Cdh24, Chchd3, Chordc1, Ciita, Clcf1, Clp1, Clvs2, Cnot6, Col16a1, Copz1, Crlf1, Cry1, Csf2ra, Ctnnb1,
Cxcl5, Cxxc1, Cygb, Cyp7b1, D5Ertd579e, Dbndd2, Dcaf13, Ddx41, Dgka, Dimt1, Dip2c, Drd5, Dsg4, Dsp, Dtl, Dusp4, Dusp7, Elmo2, Elp1, Emg1, Epha7, Ergic2, Esrrb, Eya4, Ezh1,
F2rl2, Fabp4, Faf2, Fam114a2, Fars2, Fbxo25, Fcrl5, Fcrl1, Ffar3, Fuca1, Fyco1, Fzd1, Gabra5, Gcdh, Gfra4, Gjd3, Glis3, Glp1r, Gpc4, Gpha2, Gpn1, Gpr101, Gramd2b, Gtsf1, Hey1,
Hspa2, Htr4, Igbp1, Igfals, Igsf3, Il10, Invs, Ippk, Itgam, Kcnj11, Kctd6, Kif13a, Klf13, Krt5, Krt81, Laptm5, Lct, Leng1, Lmx1a, Lrp1b, Lrp2, Lrp6, Lrrtm4, Ly6d, Lyg2,
Lyst, Lztr1, Marchf11, Mbd3, Mcm6, Mecom, Med13, Med16, Med17, Mfsd1, Mib2, Mnt, Morn2, Mphosph10, Mrpl1, Mvp, Myl9, Myom1, Ndufs3, Nfia, Ninl, Npr2, Nprl3, Nsf, Nsun7,
Ntaq1, Nudt13, Nxt2, Odam, Onecut1, Or10p1, Or4c3, Or6n1, Pa2g4, Pax3, Pcgf6, Pde3a, Pds5a, Pdyn, Pdzd11, Pef1, Pelp1, Phip, Pias2, Pip4k2c, Pla2g1b, Plbd2, Plcg1, Plcl1, Plod2,
Pms1, Ppie, Ppp1r3b, Ppp4r3b, Prdm5, Prox1, Ptpn11, Rab11a, Rab28, Ralgapa2, Ramp1, Ranbp6, Rap2b, Rasl10a, Reep2, Rfx2, Rfx6, Ripk3, Rln1, Rnase11, Rnf141, Rpl18a, Rprd1a, Rptn, Rras2,
Rrp15, Rsl1d1, Safb2, Sec24d, Selenbp1, Sema6a, Serinc4, Serpini2, Sestd1, Sgcg, Sgsm2, She, Shisa9, Shkbp1, Shprh, Sin3b, Sipa1l2, Sipa1l3, Slc15a4, Slc25a34, Slc25a42, Slc26a1, Slc29a4, Slc30a7, Slc4a7,
Slc5a12, Slc5a8, Slf2, Slitrk3, Smarca5, Smarcd1, Smarcd2, Sox14, Sp1, Spef2, Spo11, Spock3, Spsb2, Srek1, Srrt, St18, St3gal6, Stxbp6, Sys1, Taf1a, Tanc1, TAS2R10, Tbc1d21, Tbc1d22a, Tcf12,
Tcf7l2, Tdo2, Tdrd5, Tex13b, Thnsl2, Thoc2, Tmem19, Tmprss3, Tmtc4, Tnf, Tnfaip6, Toe1, Tollip, Trit1, Trpc6, Ttc4, Ttll10, Tulp1, Ube2d1, Ubn2, Ubqlnl, Ubxn1, Unc5a, Unkl, Usp21,
Vgll2, Vps13c, Vps45, Vwf, Wdfy1, Wdr26, Wdr77, Wipi1, Ythdc1, Zbtb10, Zbtb17, Zbtb20, Zbtb6, Zcchc7, Zfp280d, Zfp512b, Zfp689, Zfpm2, Zmat2, ZNF205, ZNF226, ZNF383, ZNF566, ZNF606, ZNF726,
ZNF799

Down-regulated or lower (300):
Fasl Slc41a3 Rassf7 Qprt Nxph4 Col9a1 Wnt4 Pde3b Hoxb1 Otud4 Mrps12 Agrp Cd207 Ap3s2 Jaml C3ORF52 Cdc34 Tmem117 Fbxo17 Fdft1 Sox6 Crybb1 Sh3bp5l Ccdc83 Dapk2
Hexd Tmprss11d Bag2 Cdyl2 Odf2l Plce1 Slc68a1 Arpc2 Prelp Map3k11 Gpr141 Cenph Lgals12 Trem1 Ttll3 Osbpl1a Ccdc78 Sftpc Ppcs Sav1 Tmem53 Apoc2 Krt7 Gnmt Btk
Snx8 Cyb5b Tut1 Zfp618 C2ORF72 Cul7 Prg3 Cgrrf1 Dhcr7 Cdx2 Chchd4 Mrpl32 Tm6sf1 Fkbp7 Gabra6 Hyal3 Myl2 Panx3 Fgf6 Abcb11 Col7a1 TAS2R7 Mthfr Ndst2 Hoxa3
Fhad1 Mlana Anxa4 Fgd2 Lyzl1 Myh4 Pcdha6 Ctla4 Tada2a Arl4a Col22a1 Pkd2l2 Mef2b Larp1 Zfyve19 C12ORF60 Txnrd2 Wee2 Crh C17ORF67 Cnga2 Ube2f Kprp Dera Nkpd1
Hmox1 Ube2a Pstpip1 Stx17 Fam124a Dhrs11 Kmo Tap2 Sypl2 Exoc5 Ccr9 Acads Trp53rkb Cnr2 Cthrc1 Tas2r131 Cfap65 Pla2r1 C19ORF60 Dpep3 Gsc Ankrd35 Zranb3 Mcrs1 ZNF446
Lgals2 Timd4 Zbtb2 Mthfd1l Lifr Il7 Dnai3 Atg4a Mylpf Ehd2 Acadsb Cripto Pnma3 Alpk2 Lctl Mzf1 Cfap68 Pard6g Fuca2 Slf1 ZNF438 Ints4 Il17f Cd320 Aldh1l2
Stil Lck Smc1b Tox3 Zfp42 Txn1 Galntl5 Emcn Stap2 Ntn3 Cpap Aox1 Ermap B3gnt8 Lpar3 Negr1 Gbp7 Osgin1 Dcdc2a Prkab1 Sh2b2 Zfp879 Tmem185b Ufsp1 Alppl2
Ttll12 Gmds Spryd4 Sync Cimap1a Tas2r142-ps5 Il17b Nuak1 Btn1a1 Tbck Hao1 Enox2 Hdc Rbp4 Vill Pnpla2 Scfd2 Coq8b Ndufaf1 Tmem45b Art4 C17ORF98 Stom Dlx1 Prr9
Slc25a20 Cpa1 Niban1 Pou2af3 Tmem240 LOC102288414 Prdx4 Zbtb7c Ptpn18 Plbd1 Nudt16 Hps1 Fbp2 Hsf2 Bcorl1 Slc46a1 Naa16 Kcne2 Srbd1 Slc44a4 Drc10 C1ORF68 Nup43 Slc4a11 Gsdma
Adh7 Zc3h12c Septin14 Morn3 Trim27 Vars2 Nbeal2 Uso1 Asf1a Rabl2 Ift56 Inhbc Hpgds Heatr6 Aadac Cblc Mrgpre LOC100130301 REG1A Krcc1 Tfe3 Rgsl1 Dmbt1 Scn9a Mettl22
Eno4 Ccdc70 Ccdc54 Paics Spmap2l Ncapg Rnf115 Or13a1 Snrpd2 Marchf3 Slc45a2 ZNF623 F2 Ldoc1 Rgs11 C4ORF50 Il1r2 F9 Shh Ly6g5c Zfp69 Creb3l3 Ccn4 Vpreb3 Acaca
Terf1 Ankmy2 Slc16a5 Scgb3a2 MS4A6A Krt84 Timp1 Scrn2 Bcl2l10 Efhc2 Smtnl2 Cask B3gnt7 Zdhhc5 C1ORF85 Msgn1 Dnase2a D2hgdh Lcn9 Pdik1l Runx1 Bahcc1 Tbxas1 Sfxn5 Sirt4

Gene list: reticular formation of CoPD
